KIAA1671 (Homo sapiens): relations recorded in curated interaction databases

KIAA1671 interacts with ABTB2 (BioGRID) [PMID 33961781]; ACTB (BioGRID) [PMID 34079125]; ACTR3 (BioGRID) [PMID 34079125]; AFDN (BioGRID) [PMID 34079125]; AMOT (BioGRID) [PMID 34079125]; ANAPC2 (BioGRID) [PMID 34079125]; ANLN (BioGRID) [PMID 31586073]; AP2B1 (BioGRID) [PMID 34079125]; ARL10 (BioGRID) [PMID 35844135]; ARL16 (BioGRID) [PMID 35844135]; ASB3 (IntAct/BioGRID) [PMID 28514442, 33961781]; B2M (IntAct) [PMID 28169297]; BAG2 (BioGRID) [PMID 33961781]; BICD1 (BioGRID) [PMID 28718761]; BICD2 (BioGRID) [PMID 28718761]; C6orf141 (IntAct/BioGRID) [PMID 28514442, 33961781]; CALCOCO2 (BioGRID) [PMID 30309841]; CALD1 (BioGRID) [PMID 35271311]; CALM1 (BioGRID) [PMID 35271311]; CALM2 (BioGRID) [PMID 35271311]; CALM3 (BioGRID) [PMID 35271311]; CAPZA1 (BioGRID) [PMID 33961781]; CAPZA2 (IntAct/BioGRID) [PMID 26186194, 26496610, 28514442, 33961781]; CAPZB (BioGRID) [PMID 33961781, 35271311]; CCDC8 (BioGRID) [PMID 24711643].
KIAA1671 interacts with CCNF (BioGRID) [PMID 33729478, 36114006]; CDH1 (BioGRID) [PMID 25468996]; CENPJ (BioGRID) [PMID 24613305]; CEP104 (IntAct/BioGRID) [PMID 26638075]; CEP120 (IntAct/BioGRID) [PMID 26638075]; CEP128 (IntAct/BioGRID) [PMID 26638075]; CEP135 (IntAct/BioGRID) [PMID 26638075, 34079125]; CEP152 (IntAct/BioGRID) [PMID 26638075]; CEP162 (IntAct/BioGRID) [PMID 26638075]; CEP192 (BioGRID) [PMID 24613305]; CEP63 (IntAct/BioGRID) [PMID 26638075]; CEP89 (IntAct/BioGRID) [PMID 26638075]; CFAP184 (BioGRID) [PMID 33961781]; CFTR (IntAct) [PMID 36012204]; CHMP4B (BioGRID) [PMID 31586073]; CIT (BioGRID) [PMID 31586073]; CLEC16A (BioGRID) [PMID 36538041]; CLTA (BioGRID) [PMID 34079125]; CNOT9 (BioGRID) [PMID 29395067]; CNTRL (IntAct/BioGRID) [PMID 26638075]; CNTROB (IntAct/BioGRID) [PMID 26638075]; CPEB1 (IntAct/BioGRID) [PMID 35140242]; CPEB4 (BioGRID) [PMID 29395067]; CRYBB3 (BioGRID) [PMID 33961781]; CTNNA1 (BioGRID) [PMID 34079125].
KIAA1671 interacts with CTNNB1 (BioGRID) [PMID 34079125]; CTTN (BioGRID) [PMID 35271311]; D2HGDH (BioGRID) [PMID 33961781]; DCAF7 (IntAct/BioGRID) [PMID 27173435]; DEUP1 (BioGRID) [PMID 24613305]; DHFR (BioGRID) [PMID 33961781]; DUSP16 (BioGRID) [PMID 33961781]; DYNLT1 (BioGRID) [PMID 26638075]; ECT2 (BioGRID) [PMID 31586073]; EEF1AKMT3 (BioGRID) [PMID 33961781]; EGLN3 (BioGRID) [PMID 26972000]; EIF4ENIF1 (IntAct/BioGRID) [PMID 27173435]; ENTR1 (BioGRID) [PMID 29395067]; ESR1 (IntAct/BioGRID) [PMID 31527615, 34591612]; ESR2 (BioGRID) [PMID 29509190]; ETV6 (IntAct/BioGRID) [PMID 35140242]; EZR (BioGRID) [PMID 34079125]; F9 (IntAct/BioGRID) [PMID 28514442]; FBXL17 (BioGRID) [PMID 27234298]; FGFR4 (IntAct/BioGRID) [PMID 35384245]; FHL2 (BioGRID) [PMID 33961781]; FHL3 (BioGRID) [PMID 33961781]; FOXA1 (BioGRID) [PMID 30572598]; FXR1 (BioGRID) [PMID 29395067]; FXR2 (BioGRID) [PMID 29395067].
KIAA1671 interacts with GARRE1 (BioGRID) [PMID 29395067]; GFAP (BioGRID) [PMID 34079125]; GOLGA1 (BioGRID) [PMID 34079125]; GSK3A (BioGRID) [PMID 36779422]; GSK3B (BioGRID) [PMID 36779422]; GUSBP5 (BioGRID) [PMID 33961781]; HDAC1 (BioGRID) [PMID 34709266]; HELZ (IntAct/BioGRID) [PMID 27173435]; HES6 (BioGRID) [PMID 33961781]; HNRNPL (BioGRID) [PMID 28611215]; HOOK1 (BioGRID) [PMID 28718761]; HOOK2 (IntAct) [PMID 34882091]; HSPA1A (BioGRID) [PMID 33961781]; HSPA1B (BioGRID) [PMID 33961781]; HSPA7 (BioGRID) [PMID 33961781]; IKBKG (IntAct/BioGRID) [PMID 30561431]; IL17RA (IntAct/BioGRID) [PMID 28514442]; KDM1A (BioGRID) [PMID 34709266]; KIF14 (BioGRID) [PMID 31586073]; KIF20A (BioGRID) [PMID 31586073]; KRT18 (BioGRID) [PMID 34079125]; KRT19 (BioGRID) [PMID 34079125]; KRT8 (BioGRID) [PMID 34079125]; LATS1 (BioGRID) [PMID 34079125]; LATS2 (BioGRID) [PMID 24255178].
KIAA1671 interacts with LCK (BioGRID) [PMID 34079125]; LUZP4 (BioGRID) [PMID 25662211]; LZTS2 (BioGRID) [PMID 29395067]; MAPRE3 (BioGRID) [PMID 34079125]; MARF1 (IntAct/BioGRID) [PMID 27173435]; MDM2 (IntAct/BioGRID) [PMID 35044719]; MEX3B (BioGRID) [PMID 29395067]; MOV10 (BioGRID) [PMID 29395067]; MYC (BioGRID) [PMID 35013218]; NAA11 (BioGRID) [PMID 33961781]; NAA40 (BioGRID) [PMID 33916271]; NCAPH2 (IntAct/BioGRID) [PMID 28514442]; NDC80 (BioGRID) [PMID 34079125]; NDN (IntAct/BioGRID) [PMID 32529326]; NEU2 (IntAct/BioGRID) [PMID 26186194, 28514442, 33961781]; NFE2L2 (IntAct) [PMID 34591642]; NIN (IntAct/BioGRID) [PMID 26638075, 28718761]; NINL (IntAct/BioGRID) [PMID 26638075, 28718761]; NISCH (IntAct/BioGRID) [PMID 27173435]; NPAS1 (BioGRID) [PMID 33961781]; NUPR1 (BioGRID) [PMID 32780723]; OCLN (BioGRID) [PMID 34079125]; ODF2 (IntAct/BioGRID) [PMID 26638075]; OFD1 (IntAct/BioGRID) [PMID 26638075]; P4HA2 (IntAct/BioGRID) [PMID 28514442].
KIAA1671 interacts with PAN2 (IntAct/BioGRID) [PMID 27173435]; PARD3 (BioGRID) [PMID 34079125]; PCGF5 (IntAct/BioGRID) [PMID 27173435]; PCM1 (BioGRID) [PMID 34079125]; PCNT (BioGRID) [PMID 34079125]; PEX14 (BioGRID) [PMID 34079125]; PFN1 (BioGRID) [PMID 34079125]; PHF21A (BioGRID) [PMID 34709266]; PIK3CA (IntAct) [PMID 34591642]; PKHD1 (BioGRID) [PMID 34079125]; PLEKHA4 (BioGRID) [PMID 31091453]; PLEKHG7 (BioGRID) [PMID 33961781]; PLK4 (BioGRID) [PMID 24613305]; PM20D2 (IntAct/BioGRID) [PMID 28514442, 33961781]; POC5 (IntAct/BioGRID) [PMID 26638075]; PPARD (BioGRID) [PMID 33961781]; PPP1CB (IntAct/BioGRID) [PMID 26496610]; PPP1CC (BioGRID) [PMID 30344098]; PRC1 (BioGRID) [PMID 31586073]; PRPH (BioGRID) [PMID 34079125]; PXN (BioGRID) [PMID 34079125]; RDX (BioGRID) [PMID 34079125]; REST (BioGRID) [PMID 27976729]; RET (BioGRID) [PMID 34079125]; RHOT2 (BioGRID) [PMID 32877691].
KIAA1671 interacts with RNF123 (BioGRID) [PMID 29676528]; RNF43 (BioGRID) [PMID 34702444]; RPGRIP1 (IntAct/BioGRID) [PMID 26638075]; RPGRIP1L (IntAct/BioGRID) [PMID 26638075]; SAMD4B (BioGRID) [PMID 29395067]; SASS6 (IntAct/BioGRID) [PMID 26638075]; SCARB2 (IntAct/BioGRID) [PMID 30833792]; SDF4 (IntAct/BioGRID) [PMID 26186194, 28514442, 33961781]; SFN (IntAct/BioGRID) [PMID 36931259]; SKP2 (IntAct/BioGRID) [PMID 28514442]; SMURF1 (BioGRID) [PMID 34662580]; SOWAHA (IntAct/BioGRID) [PMID 27173435]; SOX2 (BioGRID) [PMID 34732716]; SQSTM1 (BioGRID) [PMID 34079125]; SSH1 (IntAct/BioGRID) [PMID 27880917]; SSX2IP (IntAct/BioGRID) [PMID 26638075]; STRN3 (IntAct/BioGRID) [PMID 24255178]; SULT1C4 (BioGRID) [PMID 33961781]; SYDE2 (IntAct/BioGRID) [PMID 32203420]; SYNE3 (BioGRID) [PMID 34079125]; TCTE1 (IntAct) [PMID 26638075]; TIPARP (BioGRID) [PMID 35439318]; TJP1 (BioGRID) [PMID 34079125]; TJP2 (IntAct/BioGRID) [PMID 24255178, 34079125]; TMOD1 (BioGRID) [PMID 34079125].
KIAA1671 interacts with TNIP2 (IntAct/BioGRID) [PMID 30561431]; TOMM20 (IntAct/BioGRID) [PMID 29568061]; TP53 (IntAct) [PMID 35044719]; TRIM66 (BioGRID) [PMID 31753913]; UNK (BioGRID) [PMID 29395067]; VASP (BioGRID) [PMID 34079125]; VCL (BioGRID) [PMID 34079125]; VIM (BioGRID) [PMID 34079125]; VIRMA (BioGRID) [PMID 29507755]; VMP1 (IntAct/BioGRID) [PMID 30833792]; WDR83 (IntAct/BioGRID) [PMID 26186194, 28514442, 33961781]; YARS2 (BioGRID) [PMID 35831314]; YWHAB (IntAct/BioGRID) [PMID 24255178, 36931259]; YWHAE (IntAct/BioGRID) [PMID 36931259]; YWHAG (IntAct/BioGRID) [PMID 36931259]; YWHAH (IntAct/BioGRID) [PMID 36931259]; YWHAQ (IntAct/BioGRID) [PMID 36931259]; YWHAZ (IntAct/BioGRID) [PMID 36931259]; ZFP36 (BioGRID) [PMID 29395067]; ZRANB1 (BioGRID) [PMID 35944360]; ZYX (BioGRID) [PMID 34079125].